polysaccharide metabolic process
Caenorhabditis elegans, Gene Ontology annotations

The chemical reactions and pathways involving a polysaccharide, a polymer of many (typically more than 10) monosaccharide residues linked glycosidically.

Identifier: GO:0005976
Synonyms: polysaccharide metabolism
Parent terms: is a carbohydrate metabolic process; is a macromolecule metabolic process
Child terms with annotated genes: polysaccharide biosynthetic process (51); polysaccharide catabolic process (13); glucan metabolic process (25)
Aspect: biological process
Evidence codes: IDA direct assay

Genes annotated directly (3):
- hex-2 (beta-N-acetylhexosaminidase): involved in, IDA PMID:25488985
- hex-3 (beta-N-acetylhexosaminidase): involved in, IDA PMID:25488985
- hex-4 (beta-N-acetylhexosaminidase): involved in, IDA PMID:25488985

Further genes annotated to more specific terms (69):
- atg-10 (Ubiquitin-like-conjugating enzyme ATG10)
- oac-2 (Acyltransferase)
- oac-21 (Acyl_transf_3 domain-containing protein)
- oac-27 (Acyltransferase)
- oac-45 (Acyl_transf_3 domain-containing protein)
- atg-18 (Autophagy-related protein 18)
- T04A8.7 (1,4-alpha-glucan branching enzyme)
- oac-29 (Acyl_transf_3 domain-containing protein)
- rml-1 (UTP--glucose-1-phosphate uridylyltransferase)
- pqm-1 (Zinc finger transcription factor pqm-1)
- oac-4 (Acyl_transf_3 domain-containing protein)
- oac-36 (Acyl_transf_3 domain-containing protein)
- oac-26 (Acyl_transf_3 domain-containing protein)
- oac-17 (Acyl_transf_3 domain-containing protein)
- agl-1 (Glycogen debranching enzyme)
- oac-48 (Acyl_transf_3 domain-containing protein)
- oac-15 (Acyltransferase)
- oac-19 (Acyl_transf_3 domain-containing protein)
- oac-51 (Acyl_transf_3 domain-containing protein;SGNH domain-containing protein)
- epg-6 (Ectopic P granules protein 6)
- oac-38 (Acyl_transf_3 domain-containing protein)
- oac-41 (Acyltransferase)
- gyg-2 (glycogenin glucosyltransferase)
- oac-30 (Acyltransferase)
- D1005.2 (UTP--glucose-1-phosphate uridylyltransferase)
- oac-37 (Acyltransferase)
- oac-16 (Acyl_transf_3 domain-containing protein)
- oac-52 (Acyl_transf_3 domain-containing protein)
- oac-1 (Acyltransferase)
- bus-1 (Acyltransferase)
- oac-8 (Acyl_transf_3 domain-containing protein)
- oac-22 (Acyl_transf_3 domain-containing protein)
- phkg-1 (Protein kinase domain-containing protein;phosphorylase kinase)
- oac-35 (Acyl_transf_3 domain-containing protein)
- pygl-1 (Alpha-1,4 glucan phosphorylase)
- oac-34 (Acyl_transf_3 domain-containing protein)
- oac-40 (Acyltransferase)
- atg-3 (Ubiquitin-like-conjugating enzyme ATG3)
- atg-2 (Autophagy-related protein 2)
- phkb-1 (Phosphorylase b kinase regulatory subunit)
- oac-28 (Acyl_transf_3 domain-containing protein)
- oac-57 (Acyl_transf_3 domain-containing protein)
- oac-59 (Acyl_transf_3 domain-containing protein)
- oga-1 (protein O-GlcNAcase)
- ogt-1 (UDP-N-acetylglucosamine--peptide N-acetylglucosaminyltransferase;protein O-GlcNAc transferase)
- rml-3 (dTDP-4-dehydrorhamnose 3,5-epimerase)
- glf-1 (Amine oxidase domain-containing protein)
- oac-10 (Acyltransferase)
- phka-1 (Phosphorylase b kinase regulatory subunit;putative phosphorylase b kinase regulatory subunit alpha)
- aagr-3 (Glucosidase II subunit alpha)
- aagr-2 (P-type domain-containing protein)
- gsy-1 (Glycogen)
- oac-49 (Acyl_transf_3 domain-containing protein)
- oac-24 (Acyltransferase)
- epg-7 (Autophagy-related protein 11 C-terminal domain-containing protein)
- oac-42 (Acyl_transf_3 domain-containing protein;Acyltransferase 3 domain-containing protein)
- D2085.7 (Integrase)
- oac-13 (Acyl_transf_3 domain-containing protein)
- oac-43 (Acyl_transf_3 domain-containing protein)
- oac-12 (Acyl_transf_3 domain-containing protein)
- aagr-1 (P-type domain-containing protein)
- oac-58 (Acyl_transf_3 domain-containing protein;Acyltransferase 3 domain-containing protein)
- lgg-3 (Ubiquitin-like protein atg-12)
- gyg-1 (Glycogenin-1)
- oac-25 (Acyl_transf_3 domain-containing protein)
- oac-23 (Acyl_transf_3 domain-containing protein)
- oac-11 (Acyl_transf_3 domain-containing protein)
- oac-56 (Acyltransferase)
- oac-44 (Acyl_transf_3 domain-containing protein)
